Organism: Homo sapiens
Source: miEAA, GO Annotations indirect mature

microRNAs (158):
hsa-let-7d-5p hsa-let-7e-5p hsa-miR-100-3p hsa-miR-103a-3p hsa-miR-106a-5p hsa-miR-106b-5p hsa-miR-122-5p hsa-miR-124-3p hsa-miR-1250-3p hsa-miR-1273h-5p hsa-miR-1285-5p hsa-miR-130b-3p hsa-miR-132-3p hsa-miR-149-3p hsa-miR-153-5p hsa-miR-15a-5p hsa-miR-15b-5p hsa-miR-16-5p hsa-miR-17-5p hsa-miR-1827 hsa-miR-186-5p hsa-miR-190a-3p hsa-miR-1910-3p hsa-miR-192-5p hsa-miR-195-5p
hsa-miR-196a-5p hsa-miR-19a-3p hsa-miR-19b-3p hsa-miR-205-3p hsa-miR-20a-5p hsa-miR-20b-5p hsa-miR-214-5p hsa-miR-218-5p hsa-miR-219b-3p hsa-miR-223-5p hsa-miR-2467-3p hsa-miR-297 hsa-miR-302f hsa-miR-30b-3p hsa-miR-3120-5p hsa-miR-3192-5p hsa-miR-32-3p hsa-miR-335-3p hsa-miR-3612 hsa-miR-3613-5p hsa-miR-3659 hsa-miR-3664-5p hsa-miR-3689a-3p hsa-miR-3689b-3p hsa-miR-3689c
hsa-miR-377-5p hsa-miR-3929 hsa-miR-3942-3p hsa-miR-4257 hsa-miR-4266 hsa-miR-4432 hsa-miR-4455 hsa-miR-4478 hsa-miR-4501 hsa-miR-4522 hsa-miR-455-3p hsa-miR-4649-3p hsa-miR-4658 hsa-miR-4711-3p hsa-miR-4722-5p hsa-miR-4728-5p hsa-miR-4766-5p hsa-miR-4768-3p hsa-miR-4779 hsa-miR-4793-3p hsa-miR-485-5p hsa-miR-490-3p hsa-miR-5011-5p hsa-miR-5100 hsa-miR-511-3p
hsa-miR-513c-5p hsa-miR-514b-5p hsa-miR-519a-3p hsa-miR-519b-3p hsa-miR-519c-3p hsa-miR-519d-3p hsa-miR-526b-3p hsa-miR-548a-5p hsa-miR-548ab hsa-miR-548ad-5p hsa-miR-548ae-5p hsa-miR-548ak hsa-miR-548am-5p hsa-miR-548ap-5p hsa-miR-548aq-5p hsa-miR-548ar-5p hsa-miR-548as-5p hsa-miR-548au-5p hsa-miR-548av-5p hsa-miR-548ay-5p hsa-miR-548az-5p hsa-miR-548b-5p hsa-miR-548bb-5p hsa-miR-548c-5p hsa-miR-548d-5p
hsa-miR-548e-5p hsa-miR-548h-5p hsa-miR-548i hsa-miR-548j-5p hsa-miR-548k hsa-miR-548l hsa-miR-548n hsa-miR-548o-5p hsa-miR-548t-5p hsa-miR-548u hsa-miR-548w hsa-miR-548y hsa-miR-5579-5p hsa-miR-559 hsa-miR-567 hsa-miR-568 hsa-miR-5687 hsa-miR-5690 hsa-miR-574-5p hsa-miR-591 hsa-miR-6086 hsa-miR-627-3p hsa-miR-648 hsa-miR-6499-3p hsa-miR-650
hsa-miR-6511a-5p hsa-miR-6512-5p hsa-miR-6514-3p hsa-miR-6516-5p hsa-miR-656-3p hsa-miR-665 hsa-miR-6746-5p hsa-miR-6758-3p hsa-miR-6771-5p hsa-miR-6779-5p hsa-miR-6780a-5p hsa-miR-6785-5p hsa-miR-6790-5p hsa-miR-6799-5p hsa-miR-6807-5p hsa-miR-6808-5p hsa-miR-6811-3p hsa-miR-6818-5p hsa-miR-6867-5p hsa-miR-6883-5p hsa-miR-6884-5p hsa-miR-6888-3p hsa-miR-6893-5p hsa-miR-7106-5p hsa-miR-7160-5p
hsa-miR-7161-5p hsa-miR-759 hsa-miR-7851-3p hsa-miR-7977 hsa-miR-8054 hsa-miR-892a hsa-miR-93-5p hsa-miR-940

microRNA set: microtubule severing (GO:0051013)
